Organism: Macaca mulatta
Source: Gene Ontology annotations
Aspect: biological process
Evidence codes: IBA biological aspect of ancestor; IEA electronic annotation

Genes annotated directly (3):
- USP10 (ubiquitin specific peptidase 10): involved in, IEA; IBA
- MTCL2 (microtubule crosslinking factor 2): involved in, IEA; IBA
- DRAM1: involved in, IEA; IBA

Genes annotated directly: involved in, IBA (5):
GPR137, RPTOR, ULK2, ULK3, WAC

Genes annotated directly: involved in, IEA (35):
- BOK (BCL2 family apoptosis regulator BOK)
- WDR24 (WD repeat domain 24)
- RAB8A (RAB8A, member RAS oncogene family)
- RAB39B (RAB39B, member RAS oncogene family)
- PIP4K2C (phosphatidylinositol-5-phosphate 4-kinase type 2 gamma)
- USP13 (ubiquitin specific peptidase 13)
- WDR41 (WD repeat domain 41)
- DAPK3 (death associated protein kinase 3)
- MAPK15 (mitogen-activated protein kinase 15)
- MTOR (mechanistic target of rapamycin kinase)
- MTCL1 (microtubule crosslinking factor 1)
- UVRAG (UV radiation resistance associated)
- MTCL3 (MTCL family member 3)
- CLN3 (CLN3 lysosomal/endosomal transmembrane protein, battenin)
- PIK3R2 (phosphoinositide-3-kinase regulatory subunit 2)
- DAPK2 (death associated protein kinase 2)
- TPCN2 (two pore segment channel 2)
- BCL2 (BCL2 apoptosis regulator)
- IFI16 (interferon gamma inducible protein 16)
- DAPK1 (death associated protein kinase 1)
- KEAP1 (kelch like ECH associated protein 1)
- FBXL2 (F-box and leucine rich repeat protein 2)
- SMCR8 (SMCR8-C9orf72 complex subunit)
- CISD2 (CDGSH iron sulfur domain 2)
- PRKN (parkin RBR E3 ubiquitin protein ligase)
- LRRK2 (leucine rich repeat kinase 2)
- LAMP3 (lysosomal associated membrane protein 3)
- PIK3C3 (phosphatidylinositol 3-kinase catalytic subunit type 3)
- CISD1 (CDGSH iron sulfur domain 1)
- PIP4K2A (phosphatidylinositol-5-phosphate 4-kinase type 2 alpha)
- PIP4K2B (phosphatidylinositol-5-phosphate 4-kinase type 2 beta)
- BECN1 (beclin 1)
- ACER2 (alkaline ceramidase 2)
- PIK3R4 (phosphoinositide-3-kinase regulatory subunit 4)
- ATM (ATM serine/threonine kinase)

Genes annotated directly: involved in, IBA; IEA (5):
- C9orf72 (C9orf72-SMCR8 complex subunit)
- DEPP1
- GPR137B (G protein-coupled receptor 137B)
- RMC1 (regulator of MON1-CCZ1)
- ULK1

Further genes annotated to more specific terms (190):
TRIM23, ZDHHC19, ADRB2, MID2, SIRT1, RRAGD, TBC1D25, VPS26A, CCNY, ATG2A, IL10, WDR45, UBQLN2, CALCOCO2, MAP3K7, TPCN1, FLCN, SCFD1, DCN, SEC22B, HTT, TBC1D14, IL4, TRIM65, MTM1,
TRIM27, UBR4, PIK3C2A, CPTP, AMBRA1, PHF23, GFAP, SNX4, TOM1, PRKAA1, GSK3B, F7H478, MTMR9, SH3GLB1, USP30, MUL1, F6Y253, TBK1, SETD2, RAB3GAP2, PINK1, VPS13C, RUFY4, VPS13D, ATG13,
TFEB, ZC3H12A, WNK1, UBE2A, PPTC7, DNM1L, TICAM1, EIF4G2, RAB3GAP1, DAP, TPT1, TMEM59, BNIP3L, PIM2, RNF31, TRIM21, USP33, MTMR8, GBA1, STK11, PRKD1, HMGB1, ATG12, CDK5RAP3, MEFV,
HSPB8, UFL1, SNCA, TECPR1, KAT5, RRAGA, WIPI1, VPS26B, FBXL4, BAG3, TRIM13, FOXK1, TRIM32, QSOX1, PLK2, CHEK2, EIF4G1, TRIM8, ATP5IF1, FEZ1, F6W2A6, EIF2AK1, OPTN, IL10RA, SQSTM1,
RRAGB, HUWE1, SIRT2, NPRL3, FYCO1, RNF152, HK2, ATG101, STAT3, DEPTOR, SESN2, STK38L, STING1, SREBF1, ROCK1, SNX18, LYPLA1, FOXO3, CAMKK2, CERS1, CLEC16A, LACRT, VHL, RB1CC1, LEP,
ATG14, VDAC1, HTRA2, RRAGC, PARL, FEZ2, LRSAM1, ATG5, NOD1, MCL1, AKT1, CDK16, ATP6V0A1, GNAI3, SNX30, SLC35D3, TAB2, IFNG, DDRGK1, TAB3, FKBP8, TREM2, RALB, IRGQ, RAB37,
DAPL1, TP53INP1, SNX7, USP36, DELE1, TMEM39A, MOAP1, ZKSCAN3, SNRNP70, ATP13A2, TSPO, PSMD14, TOMM7, SVIP, HDAC6, EGFR, FOXK2, PLK3, FBXW7, CTTN, CTSA, SESN1, YWHAH, EP300, KDM4A,
UBQLN4, ATG16L1, FOXO1, PLEKHF1, TRIM22, TSC2, FBXO7, SH3BP4, MTDH, USP20, LEPR, PRKAA2, SLC25A4, BMF, SESN3

GO term: regulation of autophagy
Any process that modulates the frequency, rate or extent of autophagy. Autophagy is the process in which cells digest parts of their own cytoplasm.
Identifier: GO:0010506
Parent terms: is a regulation of catabolic process
Regulates: regulates autophagy
Child terms with annotated genes: negative regulation of autophagy (63); positive regulation of autophagy (125); regulation of macroautophagy (116); regulation of autophagy of mitochondrion (32); regulation of chaperone-mediated autophagy (5)
